Gene set: ETV7-AS1
Species: Homo sapiens
Database: Enrichr library lncHUB lncRNA Co-Expression
Set type: genes whose expression correlates most with the named gene across public RNA-seq samples
Resource: https://amp.pharm.mssm.edu/lnchub/

Genes (100):
ABI3, AIM2, APOBEC3D, APOBEC3F, APOBEC3G, APOBEC3H, APOL3, ARPC5L, BACC1, BATF3, C1QA, C1QB, CALHM6, CARD16, CCL5, CD40, CD74, CDC26, CIMAP1B, CXCL10, CXCL11, CXCR6, EPSTI1, ETV7, FASLG,
FBXO6, FKBPL, FLT3LG, GBP1, GBP2, GBP5, GNGT2, GZMA, GZMH, HCST, HLA-A, HLA-B, HLA-C, HLA-DMA, HLA-DPB1, HLA-DRB1, HLA-E, HLA-F, HTR3C, HTR3E, IFI30, IFI35, IFI44, IFIH1, IFNG,
IGFLR1, IL12RB1, IL15RA, IL21R, IRAG2, IRF1, ISG20, LAG3, LAP3, MCUB, NECAP2, NFKBIE, NKG7, NMI, NUDT1, PARP12, PML, PSMA4, PSMB10, PSMB8, PSMB9, PSMD9, PSME1, PSME2, PSMG3,
PSTPIP1, PTTG1, PTTG2, PXT1, RELB, RGS21, RTP4, SCNM1, SH2D2A, SIRPG, SLC15A3, TAP1, TAP2, TAPBP, TIPE2, TMSB10, TNFRSF4, TRAF2, TRIM21, TRIM69, TYMP, UBE2L6, UBXN11, ZBP1, ZNF683
